Organism: Xenopus laevis
Source: Xenbase phenotype annotations

Genes whose perturbation gives this phenotype (2):
- atp6v0c.S (ATPase, H+ transporting, lysosomal 16kDa, V0 subunit c S homeolog): mRNA injection PMID:21761475
- atp6v0c.L (ATPase, H+ transporting, lysosomal 16kDa, V0 subunit c L homeolog): mRNA injection PMID:21761475

Phenotype: abnormal optic nerve morphology
Any unspecified morphological anomaly of the optic nerve, such as, for example, abnormal shape or colour.
Identifier: XPO:0103142
Synonyms: abnormal morphology of optic nerve
